XK (Homo sapiens): relations recorded in MSigDB transcription factor motif sets

XK has its expression controlled by AR; CEBPA; E2F1; EGR1; EGR2; EGR3; EGR4; HLF; HNF4A; LEF1; MEF2A; PITX2; SRF; TBP; ZHX2.